# coreceptor activity

Organism: Sus scrofa
Source: Gene Ontology annotations
Aspect: molecular function
Evidence codes: IBA biological aspect of ancestor; IEA electronic annotation; ISS sequence or structural similarity

Combining with an extracellular or intracellular messenger, and in cooperation with a nearby primary receptor, initiating a change in cell activity.

Genes annotated directly (9):
- RAMP3 (receptor activity modifying protein 3): enables, IEA; IBA
- NGFR (nerve growth factor receptor): enables, IBA; IEA
- TGFBR3 (transforming growth factor beta receptor 3): enables, IEA; ISS PMID:1333192
- ITGB6 (integrin subunit beta 6): enables, IEA; ISS
- RGMB (repulsive guidance molecule BMP co-receptor b): enables, IBA
- GHSR (growth hormone secretagogue receptor): enables, IEA; ISS
- RAMP2 (receptor activity modifying protein 2): enables, IEA; IBA
- HJV (hemojuvelin BMP co-receptor): enables, IBA; IEA
- A0A4X1T5V1: enables, IBA

Genes annotated directly: enables, IEA (32):
- ACKR3 (atypical chemokine receptor 3)
- ACVR2A (activin A receptor type 2A)
- CD19 (CD19 molecule)
- CD4 (CD4 molecule)
- CD80 (CD80 molecule)
- CD8B (CD8 subunit beta)
- CDON (cell adhesion associated, oncogene regulated)
- CSF2RB (colony stimulating factor 2 receptor subunit beta)
- CSPG4 (chondroitin sulfate proteoglycan 4)
- CXCR6 (C-X-C motif chemokine receptor 6)
- ENG (endoglin)
- ERBB2 (erb-b2 receptor tyrosine kinase 2)
- GPR15 (G protein-coupled receptor 15)
- I3LUB6
- IL10RB (interleukin 10 receptor subunit beta)
- IL12RB2 (interleukin 12 receptor subunit beta 2)
- IL18RAP (interleukin 18 receptor accessory protein)
- IL1RAP (interleukin 1 receptor accessory protein)
- IL2RB (interleukin 2 receptor subunit beta)
- IL2RG (interleukin 2 receptor subunit gamma)
- IL6ST (interleukin 6 cytokine family signal transducer)
- ITGAV (integrin subunit alpha V)
- KDR (kinase insert domain receptor)
- LBP (lipopolysaccharide binding protein)
- LIFR (LIF receptor subunit alpha)
- LRP4 (LDL receptor related protein 4)
- LRP5 (LDL receptor related protein 5)
- LRP6 (LDL receptor related protein 6)
- OSMR (oncostatin M receptor)
- RAMP1 (receptor activity modifying protein 1)
- RECK (reversion inducing cysteine rich protein with kazal motifs)
- TMIGD2 (transmembrane and immunoglobulin domain containing 2)

Identifier: GO:0015026
Parent terms: is a signaling receptor activity
